# CBFA2T2

Organism: Homo sapiens
Source: miEAA, NPInter mature

microRNAs (18):
hsa-miR-105-3p, hsa-miR-106b-3p, hsa-miR-132-3p, hsa-miR-147a, hsa-miR-147b-3p, hsa-miR-2114-3p, hsa-miR-3065-3p, hsa-miR-3121-3p, hsa-miR-4330, hsa-miR-517-5p, hsa-miR-539-5p, hsa-miR-544a, hsa-miR-548p, hsa-miR-551b-3p, hsa-miR-570-3p, hsa-miR-581, hsa-miR-875-3p, hsa-miR-877-3p
